PMC3573729-nl3042917 Si 005.xlsx-OWY Overlap With ANOVA-YOUNG TCF3 TCF3
Homo sapiens, Enrichr library Rummagene transcription factors

Study: PMC3573729
Set type: gene sets mined from supplementary tables of open-access papers
Resource: https://rummagene.com/

Genes (35):
MLLT6, FBXL5, MACROH2A1, WNT8A, LETMD1, CD4, RASGRP1, CD2, RXRG, PIK3R5, ADPGK, RXRA, PTGS1, SPRED2, CDC42EP3, PHACTR1, HNRNPDL, GSN, SATB1, UHRF1, SS18, DUSP6, HYAL2, CEP78, SMAD7,
CST3, PRKACB, KIF21B, GPC4, TNK2, AMT, SASH1, TMEM145, GRSF1, ALDH2
